Organism: Macaca mulatta
Source: Gene Ontology annotations
Aspect: biological process
Evidence codes: IEA electronic annotation

Genes annotated directly (1):
- BMPR1A (bone morphogenetic protein receptor type 1A): involved in, IEA

GO term: positive regulation of cardiac ventricle development
Any process that activates or increases the frequency, rate or extent of cardiac ventricle development.
Identifier: GO:1904414
Synonyms: up regulation of cardiac ventricle development; up-regulation of cardiac ventricle development; upregulation of cardiac ventricle development
Parent terms: is a positive regulation of developmental process; is a positive regulation of multicellular organismal process; is a regulation of cardiac ventricle development
Regulates: positively regulates cardiac ventricle development
